Organism: Homo sapiens
Source: TransmiR v3, ChIP-seq

Level 1: binding at a predicted promoter (2):
hsa-mir-12136, hsa-mir-8089

Level 2: binding at a promoter supported by high-throughput data (1):
hsa-mir-6866

Transcription factor: ZNF670 (zinc finger protein 670)
